Organism: Homo sapiens
Source: HGNC gene groups

Members (11):
- ACADM
- ACADL
- ACADS
- ACADSB
- ACAD11
- ACAD8
- ACAD10
- ACADVL
- ACAD9
- IVD (isovaleryl-CoA dehydrogenase)
- GCDH (glutaryl-CoA dehydrogenase)

Gene group: Acyl-CoA dehydrogenase family (ACAD)
Acyl-CoA dehydrogenases (ACADs) are a class of enzymes that function to catalyze the initial step in each cycle of fatty acid β-oxidation in the mitochondria of cells. Their action results in the introduction of a trans double-bond between C2 (α) and C3 (β) of the acyl-CoA thioester substrate. Flavin adenine dinucleotide ( FAD ) is a required co-factor in addition to the presence of an active site glutamate in order for the enzyme to function.  ACADs can be categorized into three distinct groups based on their specificity for short-, medium-, or long-chain fatty acid acyl-CoA substrates. While different dehydrogenases target fatty acids of varying chain length, all types of ACADs are mechanistically similar. Differences in the enzyme occur based on the location of the active site along the amino acid sequence.   ACADs are an important class of enzymes in mammalian cells because of their role in metabolizing fatty acids present in ingested food materials. This enzyme's action represents the first step in fatty acid metabolism (the process of breaking long chains of fatty acids into acetyl CoA molecules). Deficiencies in these enzymes are linked to genetic disorders involving fatty acid oxidation (i.e. metabolic disorders).   ACAD enzymes have been identified in animals (of which there are 9 major eukaryotic classes), as well as plants, nematodes, fungi, and bacteria. Five of these nine classes are involved in fatty acid β-oxidation (SCAD, MCAD, LCAD, VLCAD, and VLCAD2), and the other four are involved in branched chain amino acid metabolism (i3VD, i2VD, GD, and iBD). Most acyl-CoA dehydrogenases are α 4 homotetramers, and in two cases (for very long chain fatty acid substrates) they are α 2 homodimers. An additional class of acyl-CoA dehydrogenase was discovered that catalyzes α,β-unsaturation reactions with steroid-CoA thioesters in certain types of bacteria. This class of ACAD was demonstrated to form α 2 β 2 heterotetramers, rather than the usual α 4 homotetramer, a protein architecture that evolved in order to accommodate a much larger steroid-CoA substrate.   ACADs are classified as EC 1.3.99.3. References: PMID:19639238.
Identifier: HGNC group 974
